Organism: Mus musculus
Source: miEAA, NPInter mature

microRNAs (6):
mmu-miR-153-3p mmu-miR-186-5p mmu-miR-370-3p mmu-miR-381-3p mmu-miR-6901-5p mmu-miR-758-3p

microRNA set: B230217C12Rik
